Organism: Homo sapiens
Source: Enrichr library Rummagene signatures
Set type: gene sets mined from supplementary tables of open-access papers
Resource: https://rummagene.com/

Labelled up (430):
ABCA3, ABCA7, ACP6, ACTA2, ACVR2A, ADAMTS14, ADAMTS3, ADAMTSL3, ADCY2, ADGRG2, AKR1B10, AKR1B15, AMOT, ANK1, ANKRD29, ANKRD65, ANLN, ANXA3, AP1S3, APBA2, AQP11, AR, ARHGAP28, ARHGEF28, ARHGEF37,
ATAD5, ATF7IP2, ATP8A1, ATP8B3, AURKA, B3GALNT1, B3GNT5, B4GALNT1, BAIAP2L1, BARX1, BCAM, BCL2, BDH1, BLM, BMP2, BMP4, BRIP1, BUB1, BUB1B, C1QTNF2, CA11, CACNA2D3, CCNB1, CCND2, CCNE2,
CD40, CD9, CDCA7, CDCP1, CDK1, CDK15, CDKN1C, CDKN3, CDO1, CELSR1, CELSR2, CENPH, CENPU, CFAP119, CFI, CHDH, CHODL, CHRDL1, CHST5, CHST6, CIT, CLDN1, CLGN, CMYA5, CNIH3,
CNTNAP2, COL10A1, COL11A1, COLGALT2, CORIN, CPA4, CPXM1, CPXM2, CRISPLD2, CSDC2, CTSH, CTSK, CXCL16, CYRIA, CYYR1, DAPK2, DBNDD1, DCHS1, DDIT4L, DDX11, DDX11L8, DDX12P, DENND2A, DES, DHRS13,
DLGAP5, DLX1, DLX5, DLX6, DNAAF11, DNALI1, DNMT3B, DOCK4, DOK6, DOP1B, DPF3, DPP4, DRC11, DRP2, DTNA, DUOX1, DUSP6, E2F2, E2F8, ECHDC3, EDA, EDIL3, EDNRA, EFNB3, EGFL6,
EIF4E3, ELOVL2, EMB, EME1, ENO3, ENPEP, ENPP1, EPB41, EPB41L4A, EPHB2, ERCC6L, ERRFI1, ESCO2, ETV1, EVI2A, EVI2B, EYA1, EYA2, EYA4, F2RL1, FAM107B, FANCD2, FANCE, FBXO27, FBXO32,
FGFR2, FHAD1, FKBP5, FMN1, FRMD4B, FRMD5, FZD5, GALNT18, GALNT3, GALNT6, GAP43, GAS1, GAS2L3, GDF5, GKAP1, GLIPR1, GLIS1, GMPR, GNAL, GNG2, GNG7, GPAT2, GPNMB, GPR158, GSAP,
GXYLT2, HAAO, HAND2, HEPH, HERC6, HLA-DMA, HOMER2, HSD17B14, IFI44, IGDCC4, IGF2, IGFBP2, IL12A, IL16, IL17RD, INHBB, INSC, IQGAP3, IRF6, IRX5, ISM1, ITGA6, ITGB2, ITPKB, ITPR1,
KALRN, KCNA1, KCNB1, KCNJ2, KCNMA1, KCNQ5, KCNS3, KIAA1217, KIAA1755, KIF13B, KIF15, KIF20B, KIF24, KIF4A, KIF4B, KRT19, KRT80, LAMA3, LAYN, LDB2, LEPR, LHX8, LITAF, LMOD1, LRATD1,
LSAMP, LTBP1, LYN, LZTS1, MAB21L1, MAB21L2, MAMSTR, MARCHF9, MAST4, MATCAP2, MCAM, MDK, MET, MGP, MND1, MROH6, MSX2, MTFR2, MX1, MX2, MYH11, MYO15B, MYPN, NCAM1, NCAM2,
NCAPH, NCF2, NEDD4L, NEIL1, NEK10, NES, NETO2, NEURL1B, NHSL2, NME5, NOG, NR2F1, NTNG1, NTNG2, NUDT13, NUDT14, NUF2, NUSAP1, NXN, OAS2, OCLN, OIP5, OSBPL7, P2RX6, PARD6A,
PARD6G, PAX1, PAX9, PBK, PCBP3, PCDHGC5, PDE5A, PELI2, PHKA1, PIEZO2, PIM2, PITX1, PKIA, PLBD1, PLCB4, PLCD4, PLK2, PLXNC1, PM20D2, PNMA8B, PNPLA7, POU2F2, POU3F3, PRICKLE1, PRKAR2B,
PRR5L, PRRT2, PRSS35, PTGER4, PTN, PTPN3, RAB11FIP1, RAB11FIP4, RAB27B, RAB3IP, RAD54B, RAD54L, RAMP1, RARRES1, RARRES2, RASSF3, RASSF4, RAVER2, RBM47, RBPMS2, RFX8, RHOF, RIMS3, RMI2, RNF112,
RNF125, RNF144A, RNF144B, ROR2, RRAGD, SACK1H, SALL2, SAPCD2, SCG2, SCN1B, SDC1, SELENOP, SEMA3A, SERPINF1, SESN3, SFRP2, SFRP4, SH3BP1, SH3RF2, SHF, SHMT1, SIGLEC15, SIX1, SIX2, SLC12A8,
SLC14A1, SLC16A4, SLC1A2, SLC25A29, SLC2A12, SLC4A11, SLC4A8, SLC7A2, SMAGP, SMOC1, SORT1, SOX9, SPATA13, SPC24, SPC25, SPIRE2, SPOCD1, SPTLC3, SRGAP3, STARD8, STEAP1, STEAP1B, STK33, STMN1, STON1,
STON1-GTF2A1L, STRIP2, STX1B, SULF2, SVIP, SYNGR2, SYNM, SYT14, SYT7, TDRP, TEC, TFAP2C, THEMIS2, THSD4, TLCD4, TLL2, TLR1, TMC7, TMEM130, TMEM132A, TMEM158, TMEM26, TMEM86A, TMEM97, TMTC1,
TNFRSF19, TNFRSF1B, TNS3, TOM1L1, TOR4A, TOX2, TP63, TROAP, TSPAN18, TSPOAP1, TTK, TTYH2, TXLNB, TXNIP, UAP1L1, USP18, USP41P, VCAM1, VEGFB, VIT, VSNL1, VWA1, WNT16, WNT5B, WWC1,
YPEL1, ZFP14, ZMYND10, ZNF454, ZNF853

Gene set: PMC7723972-Table 3.XLSX-Down In T Up In Md-Unnamed 0
Study: PMC7723972
